microRNA set: regulation of cilium beat frequency involved in ciliary motility
Species: Homo sapiens
Database: miEAA, miRPathDB GO Biological process mature

microRNAs (1):
hsa-miR-221-3p
